hsa-miR-614
Homo sapiens, Harmonizome dataset TargetScan Predicted Conserved microRNA Targets

microRNA 614. microRNAs (miRNAs) are short (20-24 nt) non-coding RNAs that are involved in post-transcriptional regulation of gene expression in multicellular organisms by affecting both the stability and translation of mRNAs. miRNAs are transcribed by RNA polymerase II as part of capped and polyadenylated primary transcripts (pri-miRNAs) that can be either protein-coding or non-coding. The primary transcript is cleaved by the Drosha ribonuclease III enzyme to produce an approximately 70-nt stem-loop precursor miRNA (pre-miRNA), which is further cleaved by the cytoplasmic Dicer ribonuclease to generate the mature miRNA and antisense miRNA star (miRNA*) products. The mature miRNA is incorporated into a RNA-induced silencing complex (RISC), which recognizes target mRNAs through imperfect base pairing with the miRNA and most commonly results in translational inhibition or destabilization of the target mRNA. The RefSeq represents the predicted microRNA stem-loop. [provided by RefSeq, Sep 2009] (NCBI Entrez Gene Database, 693199)

Link: http://www.targetscan.org/cgi-bin/targetscan/vert_70/targetscan.cgi?mirg=hsa-miR-614
Set type: microRNA
Association: target gene-microRNA associations predicted using conserved miRNA seed sequences
Measurement: association by computational motif search

Genes (6):
GAS7, NPEPPS, MEX3A, PITPNM3, NTM, ACVR2B
